Childhood Ataxia with Central Nervous System Hypomyelinization
Homo sapiens, DisGeNET, curated associations

UMLS: C1858991
Class: Disease or Syndrome

Associated genes (14):
- EIF2B5 (eukaryotic translation initiation factor 2B subunit epsilon): score 0.99; GENOMICS_ENGLAND, ORPHANET, UNIPROT; 8 papers
- EIF2B4 (eukaryotic translation initiation factor 2B subunit delta): score 0.90; GENOMICS_ENGLAND, ORPHANET, UNIPROT; 8 papers
- EIF2B1 (eukaryotic translation initiation factor 2B subunit alpha): score 0.80; GENOMICS_ENGLAND, ORPHANET, UNIPROT; 6 papers
- EIF2B2 (eukaryotic translation initiation factor 2B subunit beta): score 0.80; GENOMICS_ENGLAND, ORPHANET, UNIPROT; 12 papers
- EIF2B3 (eukaryotic translation initiation factor 2B subunit gamma): score 0.70; GENOMICS_ENGLAND, ORPHANET, UNIPROT; 6 papers
- RHOA (ras homolog family member A): score 0.30; CTD; 1 papers
- COL4A1 (collagen type IV alpha 1 chain): score 0.30; CTD; 1 papers
- CSF1R (colony stimulating factor 1 receptor): score 0.30; CTD; 1 papers
- DPYD (dihydropyrimidine dehydrogenase): score 0.30; CTD; 1 papers
- MTHFR (methylenetetrahydrofolate reductase): score 0.30; CTD; 1 papers
- MTR (5-methyltetrahydrofolate-homocysteine methyltransferase): score 0.30; CTD; 1 papers
- SCP2 (sterol carrier protein 2): score 0.30; CTD; 1 papers
- SPP1 (secreted phosphoprotein 1): score 0.30; CTD; 1 papers
- TCN2 (transcobalamin 2): score 0.30; CTD; 1 papers
